GNG13
Homo sapiens, miEAA, miRTarBase mature

microRNAs (3):
hsa-miR-513a-5p, hsa-miR-513c-5p, hsa-miR-513b-5p
